regulation of viral entry into host cell
Sus scrofa, Gene Ontology annotations

Any process that modulates the frequency, rate or extent of the viral entry into the host cell.

Identifier: GO:0046596
Synonyms: regulation of viral penetration into host cell
Parent terms: is a modulation by symbiont of entry into host; is a regulation of viral life cycle
Regulates: regulates symbiont entry into host cell
Child terms with annotated genes: positive regulation of viral entry into host cell (7); regulation of fusion of virus membrane with host plasma membrane (1)
Aspect: biological process
Evidence codes: IEA electronic annotation

Genes annotated directly (2):
- TRIM62 (tripartite motif containing 62): involved in, IEA
- HS3ST5 (heparan sulfate-glucosamine 3-sulfotransferase 5): involved in, IEA

Further genes annotated to more specific terms (8):
TMPRSS4 TRIM11 TMPRSS2 CH25H SMPD1 FURIN P4HB TRIM17
